# morula-stage conceptus (part 1 of 2)

Organism: Mus musculus
Source: Alliance of Genome Resources curated wild-type expression
Aspect: anatomical structure

Genes expressed here (1059):
- 2810021J22Rik: (TS03, RT-PCR) PMID:20412781
- 9130008F23Rik: (TS03, RT-PCR) PMID:27869233
- Aasdhppt: (TS03, RT-PCR)
- Aatf: (TS03, RT-PCR) PMID:20412781
- Abce1: (TS03, RT-PCR) PMID:16930510
- Abt1: (TS03, RT-PCR) PMID:20412781
- Abtb2: (TS03, RT-PCR) PMID:20412781
- Acin1 (apoptotic chromatin condensation inducer 1): (TS03, RT-PCR) PMID:20412781
- Actb: (TS03, RT-PCR) PMID:15895466; (TS03, RT-PCR) PMID:15806558; 1 more
- Actl6a: (TS03, RT-PCR) PMID:27869233
- Actn4: (TS03, RT-PCR) PMID:16998848
- Adar: (TS03, RT-PCR) PMID:23571754
- Adh5: (TS03, RT-PCR) PMID:12128098
- Adipor1 (adiponectin receptor 1): (TS04, RT-PCR) PMID:20663797
- Adipor2 (adiponectin receptor 2): (TS04, RT-PCR) PMID:20663797
- Adrb2: (TS03, RT-PCR) PMID:15791602
- Adrb3: (TS03, RT-PCR) PMID:15791602
- Ahctf1: (TS03, RT-PCR) PMID:20412781
- Aicda: (TS03, RT-PCR) PMID:24670652
- Ajuba: (TS03, RT-PCR) PMID:20412781
- Akt1: (TS03, western) PMID:33052068
- Aldh3a1 (aldehyde dehydrogenase family 3, subfamily A1): (TS03, RT-PCR) PMID:12128098
- Alg14: (TS03, RT-PCR)
- Ankfy1: (TS03, RT-PCR) PMID:20412781
- Anp32b (acidic nuclear phosphoprotein 32 family member B): (TS03, RT-PCR) PMID:37669129
- Apex1: (TS03, RT-PCR) PMID:18784354
- Apobec1: (TS03, RT-PCR) PMID:24670652
- Aqp1: (TS03, RT-PCR) PMID:11066060
- Aqp3: (TS03, RT-PCR) PMID:10788316; (TS03, RT-PCR) PMID:11066060
- Aqp5: (TS03, RT-PCR) PMID:11066060
- Aqp6: (TS03, RT-PCR) PMID:11066060
- Aqp7: (TS03, RT-PCR) PMID:10788316; (TS03, RT-PCR) PMID:11066060
- Aqp8: (TS03, RT-PCR) PMID:11066060
- Aqp9 (aquaporin 9): (TS03, RT-PCR) PMID:11066060
- Arfgap2: (TS03, RT-PCR) PMID:20412781
- Arhgdig: (TS03, RT-PCR) PMID:27869233
- Arid1a: (TS03, RT-PCR) PMID:20412781
- Arid2: (TS03, RT-PCR) PMID:20412781
- Arid3a: (TS03, RT-PCR) PMID:20412781
- Arid5b: (TS03, RT-PCR) PMID:20412781
- Arnt: (TS03, RT-PCR) PMID:20412781
- Arpc1b: (TS03, RT-PCR) PMID:16998848
- Artn: (TS03, RT-PCR) PMID:19580811
- Ascl2: (TS03, RT-PCR) PMID:9622625
- Asf1b: (TS03, RT-PCR) PMID:27869233
- Ash1l: (TS03, RT-PCR) PMID:20412781
- Atad2: (TS03, RT-PCR) PMID:20412781
- Atf1: (TS03, RT-PCR) PMID:20412781
- Atf2: (TS03, RT-PCR) PMID:20412781
- Atf4: (TS03, RT-PCR) PMID:20412781; (TS03, RT-PCR) PMID:19129515
- Atf6b: (TS03, RT-PCR) PMID:20412781
- Atf7: (TS03, RT-PCR) PMID:20412781
- Atp1a3 (ATPase, Na+/K+ transporting, alpha 3 polypeptide): (TS03, RT-PCR) PMID:10837135; (TS04, western) PMID:10837135
- Atp1b1: (TS04, RT-PCR)
- Atp1b2 (ATPase, Na+/K+ transporting, beta 2 polypeptide): (TS04, western) PMID:10837135; (TS03, RT-PCR) PMID:10837135
- Atp1b3: (TS04, western) PMID:10837135; (TS03, RT-PCR) PMID:10837135
- Atp2b1: (TS03, RT-PCR)
- Atp5if1: (TS03, RT-PCR) PMID:16930510
- Atp5mc1: (TS03, RT-PCR) PMID:16930510
- Atxn1: (TS03, RT-PCR) PMID:20412781
- Aurkb: (TS03, RT-PCR) PMID:28434146
- Aurkc: (TS03, RT-PCR) PMID:28434146
- Bach1: (TS03, RT-PCR) PMID:20412781
- Bad: (TS03, northern) PMID:9771644
- Bax: (TS03, northern) PMID:9771644
- Baz1a: (TS03, RT-PCR) PMID:20412781
- Baz1b: (TS03, RT-PCR) PMID:20412781
- Baz2a: (TS03, RT-PCR) PMID:20412781
- Bbx: (TS03, RT-PCR) PMID:20412781
- Bcas2: (TS03, RT-PCR) PMID:26428007; (TS03, western) PMID:26428007
- Bcl2: (TS03, northern) PMID:9771644
- Bcl2l1: (TS03, RT-PCR) PMID:20412781; (TS03, northern) PMID:9771644
- Bcl2l2: (TS03, northern) PMID:9771644
- Bcor: (TS03, RT-PCR) PMID:27869233
- Bhlhe40: (TS03, RT-PCR) PMID:20412781
- Bhmt: (TS04, RT-PCR) PMID:22847001
- Bmi1: (TS03, RT-PCR) PMID:24670652
- Bmpr1b: (TS03, RT-PCR) PMID:9303341
- Bmyc (brain expressed myelocytomatosis oncogene): (TS03, RT-PCR) PMID:20412781
- Bpgm: (TS03, RT-PCR) PMID:30482269
- Bptf (bromodomain PHD finger transcription factor): (TS03, RT-PCR) PMID:20412781
- Brd2 (bromodomain containing 2): (TS03, RT-PCR) PMID:20412781
- Brd3: (TS03, RT-PCR) PMID:20412781
- Brd4: (TS03, RT-PCR) PMID:20412781
- Brd7: (TS03, RT-PCR) PMID:20412781
- Brd8: (TS03, RT-PCR) PMID:20412781
- Brpf1: (TS03, RT-PCR) PMID:20412781
- Bsg: (TS03, western) PMID:18385447
- Btbd7: (TS03, RT-PCR) PMID:20412781
- Bysl: (TS03, RT-PCR) PMID:17242206
- Bzw1: (TS03, RT-PCR) PMID:36333315; (TS03, western) PMID:36333315
- Bzw2: (TS03, RT-PCR) PMID:36333315
- Cab39: (TS03, RT-PCR) PMID:8418809
- Capn2: (TS04, RT-PCR) PMID:20559753
- Capza1: (TS03, RT-PCR) PMID:16998848
- Cbx2: (TS03, RT-PCR) PMID:20412781
- Cbx3: (TS03, RT-PCR) PMID:11762190
- Ccar1: (TS03, RT-PCR) PMID:20412781
- Ccm2: (TS03, RT-PCR) PMID:17214902
- Ccn2: (TS03, RT-PCR) PMID:22926930; (TS04, RT-PCR) PMID:22926930
- Ccn5: (TS04, RT-PCR) PMID:22926930; (TS03, RT-PCR) PMID:22926930
- Ccna2: (TS03, RT-PCR) PMID:37669129
- Ccne1: (TS03, RT-PCR) PMID:21519154
- Cd320: (TS03, RT-PCR) PMID:37669129
- Cdc42 (cell division cycle 42): (TS03, RT-PCR) PMID:14516655; (TS03, RT-PCR) PMID:17154294
- Cdc5l: (TS03, RT-PCR) PMID:20412781
- Cdh1: (TS03, RT-PCR) PMID:7536656; (TS03, RT-PCR) PMID:16998848; 1 more
- Cdin1: (TS03, RT-PCR)
- Cdkn1a: (TS04, RT-PCR) PMID:32253738
- Cdx2: (TS03, immunohistochemistry) PMID:20858271; (TS03, immunohistochemistry) PMID:18083014; 2 more
- Cebpa: (TS03, RT-PCR) PMID:20412781
- Cers5: (TS03, RT-PCR) PMID:20412781
- Cfl1: (TS03, western) PMID:19751773
- Cgn (cingulin): (TS03, western) PMID:8325239
- Chd1: (TS03, RT-PCR) PMID:26092847
- Chek1: (TS03, RT-PCR) PMID:19129515
- Chrac1: (TS03, RT-PCR) PMID:20412781
- Cic: (TS03, RT-PCR) PMID:20412781
- Cited1: (TS03, RT-PCR) PMID:20412781
- Cited2: (TS03, RT-PCR) PMID:20412781
- Cited4: (TS03, RT-PCR) PMID:20412781
- Ciz1: (TS03, RT-PCR) PMID:20412781
- Clcn1: (TS04, RT-PCR) PMID:23115349
- Clcn4: (TS04, RT-PCR) PMID:23115349
- Clcn5: (TS04, RT-PCR) PMID:23115349
- Clcn6: (TS04, RT-PCR) PMID:23115349
- Clcn7: (TS04, RT-PCR) PMID:23115349
- Clcnka: (TS04, RT-PCR) PMID:23115349
- Clcnkb: (TS04, RT-PCR) PMID:23115349
- Cldn7: (TS03, RT-PCR) PMID:16998848
- Clic1: (TS03, RT-PCR) PMID:16998848
- Clock: (TS03, RT-PCR) PMID:19020302; (TS03, RT-PCR) PMID:20412781
- Cmklr2: (TS03, RT-PCR) PMID:24589776
- Cmtm3: (TS03, RT-PCR) PMID:27869233
- Cnot2: (TS03, RT-PCR) PMID:20412781
- Cnot6: (TS03, RT-PCR) PMID:30478191
- Cnot6l: (TS03, RT-PCR) PMID:30478191
- Coil: (TS03, RT-PCR) PMID:19129515
- Copg2: (TS03, RT-PCR) PMID:16998848
- Coprs: (TS03, RT-PCR) PMID:27869233
- Cops8: (TS04, RT-PCR) PMID:14636993
- Cox5a: (TS03, RT-PCR) PMID:16291927
- Cox5b: (TS03, RT-PCR) PMID:16291927
- Cox6b1: (TS03, RT-PCR) PMID:16291927
- Cox7b (cytochrome c oxidase subunit 7B): (TS03, RT-PCR) PMID:16998848
- Coxfa4l2: (TS03, RT-PCR) PMID:30482269
- Cpe: (TS03, RT-PCR) PMID:16163737
- Cpeb2: (TS04, RT-PCR) PMID:35133290; (TS04, immunohistochemistry) PMID:35133290
- Cphx1: (TS03, RT-PCR) PMID:16596637; (TS03, RT-PCR) PMID:20412781
- Cpt1b: (TS03, RT-PCR) PMID:15237209
- Cpt2: (TS03, RT-PCR) PMID:15237209
- Crb3: (TS03, RT-PCR) PMID:29155075; (TS04, RT-PCR) PMID:29155075
- Creb3: (TS03, RT-PCR) PMID:20412781
- Crip2: (TS03, RT-PCR) PMID:20412781
- Crxos: (TS03, RT-PCR) PMID:27869233
- Csrp2: (TS03, RT-PCR) PMID:20412781
- Ctcf: (TS03, RT-PCR) PMID:20412781
- Ctdsp1 (CTD small phosphatase 1): (TS03, RT-PCR) PMID:20412781
- Ctdsp2 (CTD small phosphatase 2): (TS03, RT-PCR) PMID:20412781
- Ctnnb1: (TS03, RT-PCR) PMID:18351675; (TS03, RT-PCR) PMID:20412781; 1 more
- Cux1: (TS03, RT-PCR) PMID:20412781
- Cux2: (TS03, RT-PCR) PMID:20412781
- Cxadr: (TS03, RT-PCR) PMID:27226313
- Cxxc1: (TS03, RT-PCR) PMID:20412781
- Cyb5a (cytochrome b5 type A (microsomal)): (TS03, RT-PCR) PMID:16998848
- Cyb5r3: (TS03, RT-PCR) PMID:16998848
- Daam1: (TS03, RT-PCR) PMID:18351675
- Dap: (TS03, RT-PCR) PMID:19129515
- Dbf4: (TS03, RT-PCR) PMID:20412781
- Dbi: (TS03, RT-PCR) PMID:20559753; (TS04, RT-PCR) PMID:20559753
- Dck: (TS03, RT-PCR) PMID:27869233
- Dcun1d4 (defective in cullin neddylation 1 domain containing 4): (TS03, RT-PCR) PMID:20412781
- Dcun1d5: (TS03, RT-PCR) PMID:20412781
- Deaf1: (TS03, RT-PCR) PMID:20412781
- Dek: (TS03, RT-PCR) PMID:20412781
- Dido1 (death inducer-obliterator 1): (TS03, RT-PCR) PMID:20412781
- Dkk1: (TS03, RT-PCR) PMID:18351675
- Dkk3 (dickkopf WNT signaling pathway inhibitor 3): (TS03, RT-PCR) PMID:18351675
- Dkk4: (TS03, RT-PCR) PMID:18351675
- Dll3: (TS03, RT-PCR) PMID:15465494
- Dll4: (TS03, RT-PCR) PMID:15465494
- Dmbx1: (TS03, RT-PCR) PMID:20412781
- Dmrt1: (TS03, RT-PCR) PMID:20412781
- Dmtf1: (TS03, RT-PCR) PMID:20412781
- Dnmt1 (DNA methyltransferase 1): (TS03, RT-PCR) PMID:15919778; (TS03, RT-PCR) PMID:18784354; 2 more
- Dnmt3a: (TS03, RT-PCR) PMID:15919778; (TS03, RT-PCR) PMID:18784354
- Dnmt3b: (TS03, RT-PCR) PMID:15919778; (TS03, RT-PCR) PMID:18784354; 1 more
- Dnmt3l: (TS03, RT-PCR) PMID:18784354
- Dop1b: (TS03, RT-PCR) PMID:20412781
- Dpf2: (TS03, RT-PCR) PMID:20412781
- Dpm1: (TS03, RT-PCR) PMID:20412781
- Dppa3: (TS03, RT-PCR) PMID:37669129
- Dppa5a: (TS03, RT-PCR) PMID:12466296; (TS03, RT-PCR) PMID:8123591
- Dr1: (TS03, RT-PCR) PMID:20412781
- Drap1: (TS03, RT-PCR) PMID:20412781
- Dtl: (TS04, RT-PCR) PMID:28818995; (TS03, RT-PCR) PMID:17107960
- Dtx2: (TS03, RT-PCR) PMID:15465494
- Duxbl1 (double homeobox B-like 1): (TS03, RT-PCR) PMID:20412781
- Dvl1: (TS03, RT-PCR) PMID:18351675
- Dvl2: (TS03, RT-PCR) PMID:18351675
- Dvl3: (TS03, RT-PCR) PMID:18351675
- Dynll1: (TS03, RT-PCR) PMID:15919778
- E2f1: (TS03, RT-PCR) PMID:20412781; (TS03, RT-PCR) PMID:21519154
- E2f2 (E2F transcription factor 2): (TS03, RT-PCR) PMID:20412781
- E2f4: (TS03, RT-PCR) PMID:20412781
- E2f5 (E2F transcription factor 5): (TS03, RT-PCR) PMID:20412781
- E2f6: (TS03, RT-PCR) PMID:20412781
- Eef1g: (TS03, RT-PCR) PMID:16930510
- Eif1a: (TS03, RT-PCR) PMID:9746750
- Eif2b2: (TS03, RT-PCR) PMID:20412781
- Eif2s1: (TS03, RT-PCR) PMID:9746750
- Eif3h: (TS03, RT-PCR) PMID:20412781
- Eif4a2: (TS03, RT-PCR) PMID:9746750
- Eif4e: (TS03, RT-PCR) PMID:9746750
- Eif4e1b: (TS03, RT-PCR) PMID:17015433
- Eif4ebp1: (TS03, western) PMID:33052068
- Eif5: (TS03, RT-PCR) PMID:9746750
- Elf1: (TS03, RT-PCR) PMID:20412781
- Elf2: (TS03, RT-PCR) PMID:20412781
- Elf3 (E74-like factor 3): (TS03, RT-PCR) PMID:20412781
- Elk1: (TS03, RT-PCR) PMID:20412781
- Elovl6 (ELOVL fatty acid elongase 6): (TS03, RT-PCR) PMID:30482269
- Emg1 (EMG1 N1-specific pseudouridine methyltransferase): (TS03, RNA in situ) PMID:20858271; (TS03, RT-PCR) PMID:20858271; 1 more
- Emilin1: (TS03, RT-PCR) PMID:12475644; (TS04, RT-PCR) PMID:14996434
- Emilin2: (TS04, RT-PCR) PMID:14996434
- Emilin3: (TS03, RT-PCR) PMID:22334695
- Ep300: (TS03, RT-PCR) PMID:39080296
- Epas1: (TS03, RT-PCR) PMID:20412781
- Erf: (TS03, RT-PCR) PMID:20412781
- Eri1: (TS03, RT-PCR) PMID:20412781
- Esr1: (TS03, RT-PCR) PMID:10426580
- Esrrb: (TS03, RT-PCR) PMID:24670652; (TS03, RT-PCR) PMID:20412781
- Etv3: (TS03, RT-PCR) PMID:20412781
- Etv5: (TS03, RT-PCR) PMID:20412781
- Etv6 (ets variant 6): (TS03, RT-PCR) PMID:20412781
- Exoc2: (TS03, RT-PCR); (TS03, RT-PCR) PMID:20412781
- Exosc1: (TS03, RT-PCR); (TS03, RT-PCR) PMID:37940010
- Exosc10: (TS03, RT-PCR) PMID:37940010; (TS04, RT-PCR) PMID:34965385; 1 more
- Exosc2 (exosome component 2): (TS03, RT-PCR) PMID:37940010
- Exosc3: (TS03, RT-PCR) PMID:37940010
- Exosc4: (TS03, RT-PCR) PMID:37940010
- Exosc5: (TS03, RT-PCR) PMID:37940010
- Exosc6 (exosome component 6): (TS03, RT-PCR) PMID:37940010
- Exosc7: (TS03, RT-PCR) PMID:37940010
- Exosc8: (TS03, RT-PCR) PMID:37940010; (TS03, RT-PCR) PMID:37669129
- Exosc9: (TS03, RT-PCR) PMID:37940010; (TS03, RT-PCR) PMID:19129515
- Ezh2: (TS04, RT-PCR) PMID:11390661
- Fabp5: (TS03, RT-PCR) PMID:16998848
- Faf1: (TS03, RT-PCR) PMID:18303090
- Fat1: (TS03, RT-PCR) PMID:10741417
- Fbl: (TS03, immunohistochemistry) PMID:20858271
- Fblim1: (TS03, RT-PCR) PMID:20412781
- Fbxl19 (F-box and leucine-rich repeat protein 19): (TS03, RT-PCR) PMID:20412781
- Fgf10: (TS03, RT-PCR) PMID:16470835
- Fgf8: (TS03, RT-PCR) PMID:16470835
- Fgfr2: (TS03, RT-PCR) PMID:10415357
- Fiz1: (TS03, RT-PCR) PMID:20412781
- Folr1: (TS03, RT-PCR) PMID:23904512
- Foxh1: (TS03, RT-PCR) PMID:20412781
- Foxj2: (TS03, RT-PCR) PMID:20412781; (TS03, RT-PCR) PMID:11025217
- Foxj3: (TS03, RT-PCR) PMID:20412781
- Foxk1: (TS03, RT-PCR) PMID:20412781
- Foxm1: (TS03, RT-PCR) PMID:20412781
- Foxn2: (TS03, RT-PCR) PMID:20412781
- Foxo1: (TS03, RT-PCR) PMID:20412781
- Fst: (TS03, RT-PCR) PMID:7848838
- Fthl17b: (TS03, RT-PCR) PMID:20185572
- Fthl17d: (TS03, RT-PCR) PMID:20185572
- Fthl17e: (TS03, RT-PCR) PMID:20185572
- Fthl17f: (TS03, RT-PCR) PMID:20185572
- Furin (furin, paired basic amino acid cleaving enzyme): (TS03, RT-PCR) PMID:16163737
- Fxr1: (TS03, RT-PCR) PMID:16930510
- Fxyd2: (TS03, RT-PCR) PMID:11526196; (TS03, RT-PCR) PMID:9396759
- Fzd1: (TS03, RT-PCR) PMID:18351675
- Fzd2: (TS03, RT-PCR) PMID:18351675
- Fzd3: (TS03, RT-PCR) PMID:18351675
- Fzd4: (TS03, RT-PCR) PMID:18351675
- Fzd5: (TS03, RT-PCR) PMID:18351675
- Fzd6: (TS03, RT-PCR) PMID:18351675
- Fzd8 (frizzled class receptor 8): (TS03, RT-PCR) PMID:18351675
- Fzd9: (TS03, RT-PCR) PMID:18351675
- Gabpa: (TS03, RT-PCR) PMID:20412781; (TS03, RT-PCR) PMID:27869233
- Gadd45gip1: (TS03, RT-PCR) PMID:18200042
- Gapdh: (TS03, RT-PCR) PMID:15806558; (TS03, RT-PCR) PMID:15895466; 1 more
- Gars1: (TS03, RT-PCR) PMID:16930510
- Gas6: (TS03, RT-PCR) PMID:21850267
- Gata1: (TS03, RT-PCR) PMID:20412781
- Gata3: (TS03, RT-PCR) PMID:20412781
- Gata4: (TS03, RT-PCR) PMID:20412781
- Gata6 (GATA binding protein 6): (TS03, RT-PCR) PMID:20412781; (TS03, RT-PCR) PMID:26996597
- Gata6os: (TS03, RT-PCR) PMID:26996597
- Gatad2b: (TS03, RT-PCR) PMID:20412781
- Gbx2: (TS03, RT-PCR) PMID:20412781
- Gfra3: (TS03, RT-PCR) PMID:19580811
- Ggn: (TS03, RT-PCR) PMID:23451117
- Ggnbp2: (TS03, RT-PCR) PMID:20412781
- Gh: (TS04, RT-PCR) PMID:9144201
- Ghr: (TS04, RT-PCR) PMID:9144201
- Gja1: (TS03, RT-PCR) PMID:8631157; (TS04, RT-PCR) PMID:8631157
- Gja5: (TS04, RT-PCR) PMID:8631157; (TS03, RT-PCR) PMID:8631157
- Gjb3 (gap junction protein, beta 3): (TS04, RT-PCR) PMID:8631157; (TS03, RT-PCR) PMID:8631157
- Gjb4: (TS04, RT-PCR) PMID:8631157; (TS03, RT-PCR) PMID:8631157
- Gjb5: (TS03, RT-PCR) PMID:8631157; (TS04, RT-PCR) PMID:8631157
- Gjc1: (TS03, RT-PCR) PMID:8631157; (TS04, RT-PCR) PMID:8631157
- Gli3: (TS03, RT-PCR) PMID:20412781
- Glis2 (GLIS family zinc finger 2): (TS03, RT-PCR) PMID:20412781
- Glyr1: (TS03, RT-PCR) PMID:20412781
- Gm45011 (predicted gene 45011): (TS04, RT-PCR) PMID:30550787
- Gmeb1: (TS03, RT-PCR) PMID:20412781
- Grhl1: (TS03, RT-PCR) PMID:20412781
- Grhl2: (TS03, RT-PCR) PMID:20412781
- Gsc: (TS03, RT-PCR) PMID:20412781
- Gtf2a1: (TS03, RT-PCR) PMID:20412781
- Gtf2e1: (TS03, RT-PCR) PMID:20412781
- Gtf2h2: (TS03, RT-PCR) PMID:20412781
- Gtf2i: (TS03, RT-PCR) PMID:20412781
- Gtf3a: (TS03, RT-PCR) PMID:20412781
- Gtf3c5: (TS03, RT-PCR) PMID:20412781
- H2-Q7: (TS03, RT-PCR) PMID:9746747
- H2-Q9: (TS03, RT-PCR) PMID:9746747
- H2az1 (H2A.Z variant histone 1): (TS03, RT-PCR) PMID:23677982; (TS03, RT-PCR) PMID:23904512; 2 more
- H3f3a: (TS03, RT-PCR) PMID:18784354
- Hand1: (TS03, RT-PCR) PMID:20412781
- Hba-a1: (TS03, RT-PCR) PMID:30482269
- Hbb: (TS03, RT-PCR) PMID:30482269
- Hbp1: (TS03, RT-PCR) PMID:20412781
- Hcfc1: (TS03, RT-PCR) PMID:27869233
- Hdac1: (TS03, RT-PCR) PMID:15919778
- Herpud1: (TS03, RT-PCR) PMID:19129515
- Hesx1: (TS03, RT-PCR) PMID:20412781
- Hey1 (hairy/enhancer-of-split related with YRPW motif 1): (TS03, RT-PCR) PMID:20412781
- Hhex: (TS03, RT-PCR) PMID:20412781
- Hif1a: (TS03, RT-PCR) PMID:20412781
- Hinfp: (TS03, RT-PCR) PMID:20412781
- Hivep1: (TS03, RT-PCR) PMID:20412781
- Hltf: (TS03, RT-PCR) PMID:20412781
- Hmbox1: (TS03, RT-PCR) PMID:20412781
- Hmg20a: (TS03, RT-PCR) PMID:20412781
- Hmg20b: (TS03, RT-PCR) PMID:20412781
- Hmga2: (TS03, RT-PCR) PMID:20412781
- Hmgb1: (TS03, RT-PCR) PMID:17290427; (TS03, RT-PCR) PMID:9767109; 1 more
- Hmgb3: (TS03, RT-PCR) PMID:37669129
- Hmgn5: (TS03, RT-PCR) PMID:20412781
- Hmgxb3: (TS03, RT-PCR) PMID:20412781
- Hmgxb4: (TS03, RT-PCR) PMID:20412781
- Hmox1: (TS03, RT-PCR) PMID:15919778
- Hp: (TS03, RT-PCR) PMID:30482269
- Hs3st6: (TS03, RT-PCR) PMID:27869233
- Hsf1: (TS03, RT-PCR) PMID:24670652; (TS03, RT-PCR) PMID:20412781
- Hspa9: (TS03, RT-PCR) PMID:37669129
- Hspb1: (TS03, RT-PCR) PMID:11774370
- Hspbap1: (TS03, RT-PCR) PMID:20412781
- Ibtk: (TS03, RT-PCR) PMID:20412781
- Id3: (TS03, RT-PCR) PMID:20412781
- Igf1r: (TS03, RT-PCR) PMID:1317321
- Igf2r: (TS03, RT-PCR) PMID:1317321
- Ikbkg: (TS03, RT-PCR) PMID:20412781
- Ikzf5: (TS03, RT-PCR) PMID:20412781
- Il17a: (TS03, RT-PCR) PMID:37902531
- Il1b: (TS03, RT-PCR) PMID:8953518
- Il7: (TS03, RT-PCR) PMID:37902531
- Ing1: (TS03, RT-PCR) PMID:20412781
- Ing2: (TS03, RT-PCR) PMID:20412781
- Ing3: (TS03, RT-PCR) PMID:20412781
- Ing4: (TS03, RT-PCR) PMID:20412781
- Ing5: (TS03, RT-PCR) PMID:20412781
- Ints12: (TS03, RT-PCR) PMID:20412781
- Iqgap1: (TS03, RT-PCR) PMID:14516655
- Iqgap2 (IQ motif containing GTPase activating protein 2): (TS03, RT-PCR) PMID:14516655
- Irf3: (TS03, RT-PCR) PMID:20412781
- Irf6: (TS03, RT-PCR) PMID:20412781
- Isl2: (TS03, RT-PCR) PMID:20412781
- Isyna1: (TS03, RT-PCR) PMID:16930510
- Itga2b: (TS03, RT-PCR) PMID:9291578
- Itgb1 (integrin beta 1 (fibronectin receptor beta)): (TS03, northern) PMID:9359872
- Jade1: (TS03, RT-PCR) PMID:20412781
- Jag1: (TS03, RT-PCR) PMID:15465494
- Jag2: (TS03, RT-PCR) PMID:15465494
- Jarid2: (TS03, RT-PCR) PMID:20412781
- Jmjd4: (TS03, RT-PCR) PMID:20412781
- Jmjd6: (TS03, RT-PCR) PMID:20412781
- Jrk (JRK helix-turn-helix protein): (TS03, RT-PCR) PMID:20412781
- Jun: (TS03, RT-PCR) PMID:20412781
- Junb: (TS03, RT-PCR) PMID:20412781
- Kat2a: (TS03, RT-PCR) PMID:20412781
- Kat2b: (TS03, RT-PCR) PMID:20412781
- Kat6b (K(lysine) acetyltransferase 6B): (TS03, RT-PCR) PMID:20412781
- Kat7: (TS03, RT-PCR) PMID:20412781
- Kcmf1: (TS03, RT-PCR) PMID:20412781
- Kcnh2: (TS03, RT-PCR) PMID:14668215
- Kcnk10 (potassium channel, subfamily K, member 10): (TS03, RT-PCR) PMID:22419831
- Kcnk2: (TS03, RT-PCR) PMID:22419831
- Kcnk3: (TS03, RT-PCR) PMID:22419831
- Kcnk4: (TS03, RT-PCR) PMID:22419831
- Kcnk9: (TS03, RT-PCR) PMID:22419831
- Kcnn3: (TS03, western) PMID:22416006; (TS03, RT-PCR) PMID:22416006
- Kdm3b: (TS03, RT-PCR) PMID:20412781
- Kdm4a: (TS03, RT-PCR) PMID:20412781; (TS03, RT-PCR) PMID:19696013
- Kdm4b: (TS03, RT-PCR) PMID:20412781; (TS03, RT-PCR) PMID:19696013
- Kdm4c (lysine (K)-specific demethylase 4C): (TS03, RT-PCR) PMID:20412781; (TS03, RT-PCR) PMID:19696013
- Kdm5a: (TS03, RT-PCR) PMID:20412781
- Kdm5b: (TS03, RT-PCR) PMID:20412781
- Kdm5c: (TS03, RT-PCR) PMID:20412781
- Kdm6a: (TS03, RT-PCR) PMID:20412781
- Kdm8: (TS03, RT-PCR) PMID:20412781
- Khdc3: (TS03, RT-PCR) PMID:18057100; (TS03, western) PMID:18057100
- Khdrbs1: (TS03, western) PMID:18321792
- Klf10: (TS03, RT-PCR) PMID:20412781
- Klf11: (TS03, RT-PCR) PMID:20412781
- Klf13: (TS03, RT-PCR) PMID:20412781
- Klf16: (TS03, RT-PCR) PMID:20412781
- Klf17: (TS03, RT-PCR) PMID:20412781
- Klf2: (TS03, RT-PCR) PMID:20412781
- Klf4: (TS03, RT-PCR) PMID:19022741; (TS03, RT-PCR) PMID:20412781
- Klf5: (TS03, RT-PCR) PMID:18983969; (TS03, RT-PCR) PMID:20412781
- Klf8: (TS03, RT-PCR) PMID:20412781
- Klf9: (TS03, RT-PCR) PMID:20412781
- Klhl42: (TS03, RT-PCR) PMID:20412781
- Krabd3: (TS03, RT-PCR) PMID:20412781
- Krt18: (TS03, RT-PCR) PMID:16998848
- Krt8: (TS03, RT-PCR) PMID:16998848; (TS03, RT-PCR) PMID:17242206
- Lamb1 (laminin B1): (TS03, RT-PCR) PMID:8722691
- Lamc1: (TS03, RT-PCR) PMID:8722691
- Lasp1: (TS03, RT-PCR) PMID:20412781
- Lats1: (TS03, RT-PCR) PMID:19289085
- Lats2: (TS03, RT-PCR) PMID:19289085
- Lcor: (TS03, RT-PCR) PMID:20412781
- Lcorl: (TS03, RT-PCR) PMID:20412781
- Ldb1: (TS03, RT-PCR) PMID:20412781
- Ldhc (lactate dehydrogenase C): (TS04, immunohistochemistry) PMID:16582413
- Ldlr: (TS03, RT-PCR) PMID:18351675
- Leng9: (TS03, RT-PCR) PMID:20412781
- Lgals4 (lectin, galactose binding, soluble 4): (TS03, RT-PCR) PMID:16786157
- Lif: (TS03, RT-PCR) PMID:8843390
- Lig1: (TS03, RT-PCR) PMID:18784354
- Lig3: (TS03, RT-PCR) PMID:18784354
- Limd1: (TS03, RT-PCR) PMID:20412781
- Limk1: (TS03, RT-PCR) PMID:20412781
- Limk2 (LIM domain kinase 2): (TS03, RT-PCR) PMID:20412781
- Lims1: (TS03, RT-PCR) PMID:20412781
- Lims2: (TS03, RT-PCR) PMID:20412781
- Lin28a (lin-28 homolog A): (TS03, RT-PCR) PMID:19022741
- Lmnb2: (TS03, RT-PCR) PMID:16998848
- Lmo1 (LIM domain only 1): (TS03, RT-PCR) PMID:20412781
- Lmo4: (TS03, RT-PCR) PMID:20412781
- Lpar6: (TS03, RT-PCR) PMID:27869233
- Lpp: (TS03, RT-PCR) PMID:20412781
- Lrp5: (TS03, RT-PCR) PMID:18351675
- Lrp6: (TS03, RT-PCR) PMID:18351675
- Lsr: (TS03, RT-PCR) PMID:20412781; (TS03, RT-PCR) PMID:16930510
- Ltf (lactotransferrin): (TS03, RNA in situ) PMID:10098524
- Lztr1: (TS03, RT-PCR) PMID:20412781
- Mael: (TS03, RT-PCR) PMID:20412781
- Mafg: (TS03, RT-PCR) PMID:20412781
- Mafk: (TS03, RT-PCR) PMID:20412781
- Map2k3: (TS03, RT-PCR) PMID:17214902
- Map2k4: (TS03, RT-PCR) PMID:17214902
- Map2k6: (TS03, RT-PCR) PMID:17214902
- Map3k3: (TS03, RT-PCR) PMID:17214902
- Mapk10: (TS03, RT-PCR) PMID:15474087
- Mapk14 (mitogen-activated protein kinase 14): (TS03, RT-PCR) PMID:17214902
- Mapk8: (TS03, RT-PCR) PMID:15474087
- Mapk9: (TS03, RT-PCR) PMID:15474087
- Marf1: (TS03, RT-PCR) PMID:23090997; (TS03, western) PMID:23090997
- Mark2: (TS04, RT-PCR) PMID:16123238
- Matr3: (TS03, RT-PCR) PMID:27869233
- Max: (TS03, RT-PCR) PMID:20412781
- Mbd1: (TS03, RT-PCR) PMID:18784354; (TS03, RT-PCR) PMID:20412781
- Mbd2: (TS03, RT-PCR) PMID:18784354
- Mbd3: (TS03, RT-PCR) PMID:18784354
- Mbd4: (TS03, RT-PCR) PMID:18784354
- Mbnl2: (TS03, RT-PCR) PMID:20412781
- Mcm7: (TS03, RT-PCR) PMID:37669129
- Med20 (mediator complex subunit 20): (TS03, RT-PCR)
- Mef2d: (TS03, RT-PCR) PMID:20412781
- Mertk: (TS03, RT-PCR) PMID:7784083
- Mfng (MFNG O-fucosylpeptide 3-beta-N-acetylglucosaminyltransferase): (TS03, RT-PCR) PMID:27869233
- Mga (MAX gene associated): (TS03, RT-PCR) PMID:20412781
- Mier2: (TS03, RT-PCR) PMID:20412781
- Mir125a: (TS03, RT-PCR) PMID:18347971
- Mir125b-1: (TS03, RT-PCR) PMID:18347971
- Mir125b-2 (microRNA 125b-2): (TS03, RT-PCR) PMID:18347971
- Mir135a-1 (microRNA 135a-1): (TS03, RT-PCR) PMID:22132158
- Mir135a-2: (TS03, RT-PCR) PMID:22132158
- Mir145a: (TS03, RT-PCR) PMID:22203953
- Mir151: (TS03, RT-PCR) PMID:23571754
- Mir16-1: (TS03, RT-PCR) PMID:22203953
- Mir16-2: (TS03, RT-PCR) PMID:22203953
- Mir196b: (TS03, RT-PCR) PMID:22203953
- Mir1a-1: (TS03, RT-PCR) PMID:23571754
- Mir1a-2: (TS03, RT-PCR) PMID:23571754
- Mir370: (TS04, RT-PCR) PMID:23399934; (TS03, RT-PCR) PMID:23399934
- Mirc5: (TS03, RT-PCR) PMID:21844366
- Mkrn1: (TS03, RT-PCR) PMID:20412781
- Mkrn2: (TS03, RT-PCR) PMID:20412781
- Mllt10: (TS03, RT-PCR) PMID:20412781
- Mllt6: (TS03, RT-PCR) PMID:20412781
- Mlx: (TS03, RT-PCR) PMID:20412781
- Mmrn1: (TS04, RT-PCR) PMID:14996434
- Mmrn2 (multimerin 2): (TS04, RT-PCR) PMID:14996434
- Mnt (max binding protein): (TS03, RT-PCR) PMID:20412781
- Mpdz: (TS03, RT-PCR) PMID:29155075; (TS04, RT-PCR) PMID:29155075
- Mpg: (TS03, RT-PCR) PMID:7589805
- Mrpl17: (TS03, RT-PCR) PMID:37940010
- Mrtfa: (TS03, RT-PCR) PMID:20412781
- Msh6: (TS03, RT-PCR) PMID:20412781
- mt-Nd2: (TS03, RT-PCR) PMID:15895466
- mt-Nd6: (TS03, RT-PCR) PMID:15895466
- Mta2: (TS03, RT-PCR) PMID:20412781
- Mta3: (TS03, RT-PCR) PMID:20412781
- Mterf3: (TS03, RT-PCR) PMID:20412781
- Mtf1: (TS03, RT-PCR) PMID:20412781
- Mtf2: (TS03, RT-PCR) PMID:20412781
- Mtor: (TS03, western) PMID:33052068
- Mxd1: (TS03, RT-PCR) PMID:20412781
- Mxd3: (TS03, RT-PCR) PMID:20412781
- Mxd4: (TS03, RT-PCR) PMID:20412781
- Mxi1: (TS03, RT-PCR) PMID:27869233
- Mybl1: (TS03, RT-PCR) PMID:20412781
- Mybl2: (TS03, RT-PCR) PMID:20412781
- Myc: (TS03, RT-PCR) PMID:20412781
- Mycl: (TS03, RT-PCR) PMID:20412781
- Mycn (Mycn proto-oncogene, bHLH transcription factor): (TS03, RT-PCR) PMID:20412781
- Mynn: (TS03, RT-PCR) PMID:20412781
- n-R5-8s1: (TS03, RT-PCR) PMID:35554497
- n-R5s28: (TS03, RT-PCR) PMID:35554497
- Nanog: (TS03, immunohistochemistry) PMID:20858271; (TS03, RT-PCR) PMID:12609610; 2 more
- Nanos1: (TS03, RT-PCR) PMID:12834871
- Nans (N-acetylneuraminic acid synthase (sialic acid synthase)): (TS03, RT-PCR) PMID:16930510
- Ncoa1: (TS03, RT-PCR) PMID:20412781
- Ncoa2: (TS03, RT-PCR) PMID:20412781
- Ncoa3: (TS03, RT-PCR) PMID:20412781
- Ncor1: (TS03, RT-PCR) PMID:20412781
- Ndrg1: (TS03, RT-PCR) PMID:30482269
- Ndufa10: (TS03, RT-PCR) PMID:16998848
- Ndufa13: (TS03, western) PMID:25561158; (TS03, RT-PCR) PMID:25561158
- Ndufa2: (TS03, RT-PCR) PMID:16930510
- Ndufb4: (TS03, RT-PCR) PMID:16930510
- Ndufs2: (TS03, RT-PCR) PMID:16998848
- Ndufs4: (TS03, RT-PCR) PMID:16998848
- Nfat5: (TS03, RT-PCR) PMID:20412781
- Nfatc1: (TS03, RT-PCR) PMID:20412781
- Nfe2l1 (nuclear factor, erythroid derived 2,-like 1): (TS03, RT-PCR) PMID:20412781

Identifier: EMAPA:36045
Parent terms: is a early conceptus
Child terms with annotated genes: second polar body (15); compacted morula (339)
